atrioventricular valve formation
Danio rerio, FishEnrichr library Phenotype GeneRIF Predicted zscore

Set type: genes predicted for the term from their co-expression with genes already linked to it

Genes (71):
adgra2, alcama, angptl2b, boc, cav1, cdh2, cdh5, cdon, col11a2, col18a1a, col1a1b, col4a5, col4a6, creb3l2, dlx5a, ebf3a, epha4a, ephb4a, fgfr2, flncb, flt4, foxc1a, foxc1b, foxo4, fras1,
frem1b, frem3, gap43, gli1, gli2a, gli2b, gsk3ba, hapln1a, hmcn2, igf2bp1, itgb1a, jag2b, jam3b, kdm6ba, kdr, kdrl, lama5, lamb1a, lrp5, macf1a, mdka, meis1b, mmp15b, myh10, myo18ab,
myo1cb, notch1b, notch3, nr2f2, ntn1b, pdgfra, plod1a, pou3f2b, ptch2, s1pr1, sfrp2, shox, slit3, smad1, sox9a, tie1, tmem88a, vclb, vgll4b, zeb1b, znf503
